Organism: Homo sapiens
Source: Probes & Drugs

Targets (13):
- ATM (ATM serine/threonine kinase): biochemical pActivity 5.3
- FBXO3 (F-box protein 3): biochemical pActivity 6.25
- GAA (alpha glucosidase): biochemical pActivity 4.95
- HTT (huntingtin): biochemical pActivity 4.9
- KMT2A (lysine methyltransferase 2A): biochemical pActivity 4.45
- LMNA (lamin A/C): biochemical pActivity 4.95
- MAPK1 (mitogen-activated protein kinase 1): biochemical pActivity 5.1
- MAPT (microtubule associated protein tau): biochemical pActivity 5.45
- MEN1 (menin 1): biochemical pActivity 4.45
- MITF (melanocyte inducing transcription factor): cellular pActivity 5.25
- NPSR1 (neuropeptide S receptor 1): biochemical pActivity 4.9
- RORC (RAR related orphan receptor C): biochemical pActivity 4.9
- TGR: biochemical pActivity 6.0

Compound: PD232387
